Organism: Homo sapiens
Source: Enrichr library CCLE Proteomics 2020
Set type: proteins with high abundance in a cell line or tissue by mass spectrometry
Resource: https://portals.broadinstitute.org/ccle

Genes (628):
HSCB CLEC3B SS18L2 ZNG1A FASTKD3 ZNF600 TBC1D10A CSGALNACT1 CX3CL1 CREB3L2 CA9 TPPP FOS GNE LOX TTC39A CHEK2 JPH3 UBA6 FBXL17 CALB2 TNFAIP2 HACD2 CNN3 RELCH
TMEM219 CMTM5 FBXO42 TGFBI TSR3 N4BP1 DPYD NDOR1 TRIM47 NCCRP1 NCAPG2 OTULIN TMEM51 XDH ACKR2 WNK2 MAGEB1 ZFPM2 S100P LIPE ABI1 CDCA7L TYMP CDKN2A ANKS6
FYB1 ZNF418 DENND1B MAP3K6 TCN1 ZNF791 ESPN OXCT1 ZNF28 CTH DEMA1 PRTFDC1 TMEM132A IRX2 TAX1BP3 BCL3 STAM ZMYND11 ALDH1L2 KIF27 ZBTB8A CACHD1 ALPK1 ITFG2 SLC12A8
PURG ZNF525 LRRC42 B4GALNT3 EFHD2 MTMR3 CXCL5 TRPM2 PLG C1orf210 MARCKS EPHA10 SAA2 DESI1 MYL4 MOCOS A2ML1 KICS2 CCNB2 FABP5 ANKRD28 HSBP1 SEPTIN3 CTSK IFITM2
HSD3B7 TOMM20 CFB SLC9A8 PI3 DCAF12 ECSIT CKAP2L GAN KDELR1 KIF11 PCDHGB5 SERPINA3 H2BC1 SZT2 COTL1 GARS1 PGD PCDHGC4 ASB3 ZNF709 IFRD1 RTN3 GLMN VAV1
SULT1C4 NCAPD3 SRPX2 RPS6KA1 FBLN1 MLH3 IER5 SELENOO PLEKHF1 AFF3 MKNK1 H1-4 PLTP CASTOR1 SPRR2D PCDHB13 ERO1A TMCO4 CACNA1F PDXDC1 SLC5A1 ARHGEF39 RBP1 ACAT2 PUM1
DRAM2 SH3BGRL3 TNIP2 OSMR GGCT DIAPH2 PCDHGC3 MTF1 IGSF8 FANCG NR1H2 MYCBP NECAP2 IDH1 NIBAN1 TTC39B GCLM AKTIP ASS1 SLC35C1 CHST7 ZNF507 YBX3 SLC15A2 MAPK3
ANKS1B RACGAP1 GRM5 OLFM4 LHFPL2 TTC3 MB SPX ANGPTL4 GFOD2 SHCBP1 GRTP1 IGKC KLHDC7B RAPGEF4 SETD6 CPE SCAF1 SLC35E2B DEDD MASTL KLHDC8B ARHGEF37 CAMK1D SELENOM
AACS CRYBG3 REPS2 CBLB PBLD ARHGEF4 PADI2 LRRC53 PLCXD3 C3 TTLL12 FBLIM1 RAP2C USP37 KLK7 ARHGEF10L KDM4C ZNF7 NR2C2 TFG TLR2 UHRF2 PDZK1IP1 TNNI3K ZNF544
HIPK3 CNOT12 PUS10 KCNN4 MED9 PYROXD2 DNAJC21 BTF3L4 NDRG4 LSM3 PTER ATP13A2 GUCY1A1 PLCG2 PLEKHN1 CDC42EP1 RELB CCN3 METTL18 TEDC2 GTF2IRD2B RGS3 PTK6 TMED5 VPS9D1
GIMAP1 VASP JPT2 HAGHL PLAA MELK CAPZA1 KAZN RPS6KA2 DAPP1 LDLRAD3 MAP2K1 DAP KIAA0586 MAP3K5 H1-2 CEBPG MEAK7 NXT2 GATA3 ZNF354A COL21A1 TC2N DCUN1D2 NFAT5
CBR3 UBXN2A AMER2 ARHGEF2 EPC1 DCLK3 H3-3A LRRC8C ATP2C2 DCLRE1B SULF2 FHIP1A NCS1 PRSS22 ZNF467 PEX11A MINDY4 TMEM179B YTHDF2 ASTE1 TRIB1 BNIP2 ADCY10 TROAP HSPA8
AP4M1 CENPS ITGA2B THEMIS2 PLA2G2D XK SUB1 SIGLEC10 LYSMD2 TAGLN2 ETV3 NFKBIB UQCRH PRUNE1 HEATR3 PROM1 CRYBG2 ERCC4 ALPK2 B4GALT1 CREBZF SOCS6 HCK EAF1 BRK1
GTPBP2 APOL3 GANC USF2 SH3BP2 SMC1B TCAIM KIAA0040 AFP SPATA33 PLIN2 THSD1 SOD2 PPP2R3A RARRES1 HOXC10 TSEN15 MYOC DHTKD1 PDCD6 CHTF18 ZNF812P TSLIG3C TMC5 DNAJC15
EIF4G3 RNF4 HBD ZNF761 CKAP2 RUNX3 IGHM TACC3 LURAP1L SH3BP1 KLK5 SP7 TRAF3IP2 TMEM132B STOML2 LZIC PHOX2B KATNBL1 TDRD1 CHMP1A OGFOD2 CDC7 YY1AP1 TESMIN PHGDH
BCL2L15 CHI3L1 MTAP PYROXD1 PTGFRN FRMPD1 SERPINA5 ALPL ZNF564 CFTR HENMT1 TFEB NFIL3 SH3GLB1 RAD54B ITIH2 MYCL JRKL AARS1 PKP1 CAPN7 APOL6 GLI4 S100A11 MTHFSD
STK17A ZBTB5 MXRA5 NOTCH1 FAM13A ZNF611 DCAF10 MUC19 ARHGAP21 NUBP1 ANKS3 SDC3 PLA2G2A ZNF276 USH2A FBP2 C4BPA FUT1 ATF4 BBOX1 RIN3 CDC37L1 RRAGC MTERF1 CEP170B
IRX3 GIPC1 CEP63 C1S ACADM MKRN1 SPIN4 AHR AUTS2 DDX59 TPM2 GC PENK SOX9 STC2 VCF1 ERCC1 GPX3 RAD51 TMEM106A SLPI LRR1 GFPT1 SLC11A2 PDC
CYP3A4 SYNGR1 KCTD15 NOTCH3 PIK3CB MGAT4A MVD DSG3 TLNRD1 STEAP3 ZC3H18 IFI44L CPTP MARCKSL1 ANO8 GMPPA NAV1 BMAL1 STK3 HBEGF IL4R C4A SKAP2 GET4 PLA2G6
HSP90AB3P LY96 MAGI2 YARS1 ZFHX3 FOXM1 NCOA7 UXT FSCN1 AK4 RHOU MRTFB VSNL1 OPTN WDR53 CSTB VDR ENTPD3 TUBD1 PAQR4 RIPK4 SYNGAP1 EIF2B4 RASSF1 PITX1
CDIN1 SPDL1 TSLIG1 VTN HPN YWHAZ NDRG1 BCL7B ZNF841 SLC52A3 NPRL2 SOX15 CCSER1 DSCC1 CACNA1A ZDHHC8 PYURF LRRC8B ATP2B2 BPIFB1 TSC22D3 IL1RN SIAH2 CEBPB RCC2
PRKAR2B MTRR ACE C9orf72 SEPHS1 LRRC8D CEP104 MYC IL1R1 CTIF MDFIC MYO10 LDLRAP1 ADAT1 PPP3R1 DMKN KLHL36 FIG4 SOS2 CDC42EP4 BICDL2 GRB10 TRERF1 ABHD3 PIWIL2
SLC6A14 RNF17 RIMOC1 RHBDL2 DMBT1 HDAC1 HBZ CARHSP1 URGCP MAP3K3 SESTD1 TMPRSS2 BAG6 CILP2 PTPRH DNAJC17 DBX1 LYPD3 ASAP3 AZGP1 ADAM15 CENPW TBCC CYP4X1 SLC6A9
TRIM33 AKT1S1 HINT2 TP53 TBC1D1 TRIM62 FAM174B VCY PALMD RHEB ELFN2 RPP40 CENPB SBSN SLC25A52 PLEKHS1 ZNF653 EPB41L4A LIPH JAK2 WDR5B PLK1 CA1 GSS NCK1
HOOK2 COG2 DAB1 SERPINF2 EIF2AK1 PEF1 IGSF9 ACTG1 ALDOB METTL4 DPH2 CHST2 CD14 PAFAH2 TLN1 ECE2 FABP2 DMAC1 NFIB ST6GAL1 ZCCHC2 TTC8 LRRFIP1 STC1 HACL1
HLA-DOA LIF ZNF367

Gene set: HCC70 BREAST TenPx13
